Organism: Mus musculus
Source: miEAA, GO Annotations indirect mature

microRNAs (15):
- mmu-miR-340-5p
- mmu-miR-3089-5p
- mmu-miR-709
- mmu-miR-142a-5p
- mmu-miR-1199-5p
- mmu-miR-298-5p
- mmu-miR-665-3p
- mmu-miR-3082-5p
- mmu-miR-139-5p
- mmu-miR-759
- mmu-miR-876-5p
- mmu-miR-1195
- mmu-miR-363-5p
- mmu-miR-5135
- mmu-miR-804

microRNA set: ribosylnicotinamide kinase activity (GO:0050262)
